# Synthesis of IP2, IP, and Ins in the cytosol

Organism: Homo sapiens
Source: Harmonizome dataset Reactome Pathways
Set type: pathway
Association: protein-pathway associations from curated pathways
Measurement: association by literature curation

Genes (11):
- INPP1 (inositol polyphosphate-1-phosphatase)
- INPP4A (inositol polyphosphate-4-phosphatase type I A)
- IMPA1 (inositol monophosphatase 1)
- IMPA2 (inositol monophosphatase 2)
- INPP5B (inositol polyphosphate-5-phosphatase B)
- INPP5J (inositol polyphosphate-5-phosphatase J)
- OCRL (OCRL inositol polyphosphate-5-phosphatase)
- INPP4B (inositol polyphosphate-4-phosphatase type II B)
- ISYNA1 (inositol-3-phosphate synthase 1)
- SYNJ1 (synaptojanin 1)
- INPP5A (inositol polyphosphate-5-phosphatase A)

Link: http://www.reactome.org/PathwayBrowser/#/R-HSA-1855183
